Organism: Homo sapiens
Source: ChEA3 tissue library, urinary
Content: genes co-expressed with the factor in samples of this tissue

Co-expressed genes (300):
POU5F2, FRK, ZNF493, NOPCHAP1, B4GALNT2, CCDC125, FAM241A, REL, KIAA1328, POC1B, ZNF37BP, ERVW-1, INTU, SFT2D2, FSIP2, LCLAT1, ODF2L, RPAP2, NEDD4, DLEU1, KPNA5, HLA-DQA1, MLANA, KYNU, WDPCP,
TIGD1, ZC3H11D, ALG11, CYB5R4, RP11-124L9.2, GSTO2, ZNF506, ATP9B, ZNF321P, TMEM182, DDHD1, APOL4, NXNL2, PRDM7, ZNF814, CYP3A5, FAM228B, CDKL5, EFCAB5, AC073333.1, ZNF429, RP1-76C18.1, SZT2, CLN5, AC009060.1,
CSPG4P12, SPATA6L, INO80C, CFLAR, ZNF37A, C12orf76, AKR1B15, CCDC122, UGGT2, SHISA9, ZNF440, ADAM32, EFCAB3, GK5, ZFP14, MTRFR, RASEF, PUS7L, CYB5R5, SULT1B1, ZNF519, CCDC90B, ADAMTSL3, MIPOL1, ZNF611,
SIDT1, CCDC144A, CRACR2A, KCNB1, ASTN2, LCN15, EFHC1, OLA1P3, HELB, KLRD1, ZNF788P, ZSCAN30, ZNF264, CTD-2554C21.2, TMEM212, RP11-484L7.2, TCAF2, SMG1, ZNF430, WTIP, ANKMY1, ZNF470, ZNF439, PARP15, ZNF26,
HNRNPA1P54, CCDC30, AVL9, ZNF426, SCART1, SPATA31G1, CFAP69, ZNF549, NFX1, FNTA, UNC80, CATSPERB, RP11-124L9.1, STK31, PDE6A, ZNF320, GSDMB, GALR1, FGF13, AL023806.1, ZNF471, NPIPB4, TPM3P9, ACSF3, ZDHHC15,
ALPK1, ZNF670-ZNF695, MYLK3, RP11-1023L17.2, CTCFL, SERPINA10, CCDC83, ADGB, RDH16, ZNF100, AL136097.1, C4BPB, ZNF780A, SPDYE10, ZNF480, RABGAP1L, VPS13B, AAK1, STK33, TMEM236, KIAA2012, ASB3, RSKR, ZNF587, DELEC1,
CCDC169, SLC35A3, TECRL, TPH2, ZNF708, NPAP1, ARL17B, RP11-188C12.2, IGFL4, PEAK1, TEX9, ZNF587B, TMC2, PSMD10P1, FTO, ACP6, INTS6, FAM47E, ATP10B, SRD5A1, SLFN12L, RP11-10O17.1, CA5B, ZNF333, RP11-169L17.3,
SPDYE16, RP11-453N18.1, ATXN3, SLC22A25, CEP43, FAM186A, ZNF799, PCDHA4, PPIP5K2, ALOX12P2, CATSPER2, ABCC9, ZNF726, ZNF621, ACSBG1, ZNF280D, OPHN1, HERC2P9, METTL8, BCAS3, ACOT11, EPPIN, WHAMMP3, ABCA9, WASH5P,
HTN1, KCNE4, SOD2, ZNF774, LIMD1, TBC1D8B, KCNV1, ZNF736, WHAMMP2, SLC27A5, EFCAB6, OMG, ZNF552, LINS1, ANKRD20A19P, KLF8, ZNF347, NAIP, TRIM66, PGBD2, TMC7, GADL1, STK3, ORC4, ELMOD3,
TOGARAM2, C8orf34, RP11-455G16.1, NAPG, MRTFB, SLX4IP, L3MBTL1, MYH7B, ARID1B, ZNF200, USP33, DNAJC10, POLR2J2, PPP5D1P, RP11-74M13.4, HTRA4, SLC22A20P, ZNF225, ZNF224, DDX18P5, AP4S1, SPTLC3, ESR2, XPNPEP3, RP11-386I23.1,
CRYBB2P1, AC008072.1, TTC7B, EMP2, ZNF630, UBAP1L, SHC4, RP11-47I22.4, UBN2, S100PBP, THADA, DNAJB7, ZNF561, TET2, RP11-15J10.8, TRIM4, AC004813.1, EYS, C2orf81, ZNG1F, ZNF846, ACTR3C, TRAPPC3L, CFAP107, GFOD2,
KIR3DX1, GCSAML, ZNF571, ZNF568, ZNF546, LCOR, ZNF442, GPR157, RP11-307A17.2, PLEKHM1P1, ZNF675, WFDC1, AP002962.1, PFN1P2, CRIPTOP5, PGBD4, KRABD5, FBXO15, LHFPL5, ACOXL, GVQW1, SRP72P2, KANSL1, USP8, PXMP4

Transcription factor: ZNF562 (zinc finger protein 562)
